Fanconi anaemia nuclear complex
Homo sapiens, Enrichr library Jensen COMPARTMENTS

Set type: proteins located in a subcellular compartment
Resource: http://compartments.jensenlab.org/

Genes (12):
- CENPS (centromere protein S)
- FAAP100 (FA core complex associated protein 100)
- FAAP20 (FA core complex associated protein 20)
- FAAP24 (FA core complex associated protein 24)
- FANCA (FA complementation group A)
- FANCB (FA complementation group B)
- FANCC (FA complementation group C)
- FANCE (FA complementation group E)
- FANCG (FA complementation group G)
- FANCL (FA complementation group L)
- FANCM (FA complementation group M)
- STRA13
